Set: Rheumatoid arthritis
Species: Homo sapiens
Database: Enrichr library PheWeb 2019
Set type: genes mapped to variants associated with a trait
Resource: http://pheweb.sph.umich.edu/

Genes (23):
ALG10B ATP2B2 BANF2 BTNL2 DCP1B FMN1 FOXO1 HLA-DQA1 HLA-DQA2 HLA-DQB1 HLA-DRA HLA-DRB1 HLA-DRB5 INTS9 LSP1P1 NLRP12 PABPC5 PTPRU SEPTIN14 SUPT3H SYT4 TCL1A TENM4
